Organism: Drosophila melanogaster
Source: Gene Ontology annotations
Aspect: molecular function
Evidence codes: IBA biological aspect of ancestor; IDA direct assay; IEA electronic annotation

Genes annotated directly (2):
- CG5171 (uncharacterized protein): enables, IDA PMID:27469628; IEA
- Tps1 (Trehalose-6-phosphate synthase 1): enables, IDA PMID:27469628; IEA; IBA

Shown not to apply (1):
- CG5177 (uncharacterized protein): enables, IDA PMID:27469628

GO term: trehalose-phosphatase activity
Catalysis of the reaction: alpha,alpha-trehalose 6-phosphate + H2O = alpha,alpha-trehalose + phosphate.
Identifier: GO:0004805
Synonyms: trehalose phosphatase activity
Parent terms: is a sugar-phosphatase activity
